Organism: Mus musculus
Source: Gene Ontology annotations
Aspect: biological process
Evidence codes: IDA direct assay; IGI genetic interaction; IMP mutant phenotype; ISO sequence orthology; ISS sequence or structural similarity

Genes annotated directly (7):
- Hmga1 (high mobility group AT-hook 1): involved in, ISS; ISO
- Cdkn1a (cyclin dependent kinase inhibitor 1A): acts upstream of or within, IGI with Cdkn2a (occurs in keratinocyte) PMID:11551927; IMP (occurs in keratinocyte) PMID:11551927
- Hmga2 (high mobility group AT-hook 2): involved in, ISS; ISO
- Hras (Hras proto-oncogene, GTPase): acts upstream of or within, IDA PMID:11551927
- Pml (promyelocytic leukemia): involved in, IMP PMID:10910364
- Spi1 (Spi-1 proto-oncogene): involved in, IDA (occurs in fibroblast; occurs in hematopoietic stem cell; occurs in megakaryocyte-erythroid progenitor cell; occurs in granulocyte monocyte progenitor cell) PMID:28912174
- Cdkn2a (cyclin dependent kinase inhibitor 2A): acts upstream of or within, IGI with Cdkn1a (occurs in keratinocyte) PMID:11551927; IMP (occurs in keratinocyte) PMID:11551927

GO term: oncogene-induced cell senescence
A cellular senescence process associated with the dismantling of a cell as a response to oncogenic stress, such as the activation of the Ras oncogenic family.
Identifier: GO:0090402
Synonyms: OIS
Parent terms: is a cellular senescence
